Organism: Homo sapiens
Source: miEAA, NPInter mature

microRNAs (1):
hsa-miR-378a-5p

microRNA set: B4GALNT3
